positive regulation of cell cycle process
Caenorhabditis elegans, Gene Ontology annotations

Any process that increases the rate, frequency or extent of a cellular process that is involved in the progression of biochemical and morphological phases and events that occur in a cell during successive cell replication or nuclear replication events.

Identifier: GO:0090068
Parent terms: is a regulation of cell cycle process; is a positive regulation of cell cycle
Regulates: positively regulates cell cycle process
Child terms with annotated genes: positive regulation of mitotic spindle pole body separation (4); positive regulation of centrosome duplication (1); positive regulation of cytokinesis (5); positive regulation of DNA endoreduplication (3); positive regulation of meiotic nuclear division (9); positive regulation of mitotic nuclear division (10); positive regulation of chromosome segregation (7); positive regulation of mitotic cell cycle spindle assembly checkpoint (6); positive regulation of cell septum assembly (1); positive regulation of cell cycle phase transition (25); positive regulation of G1 to G0 transition (2); positive regulation of meiotic cell cycle process involved in oocyte maturation (3); positive regulation of synaptonemal complex assembly (1); positive regulation of chromosome separation (20); positive regulation of spindle assembly (1)
Aspect: biological process
Evidence codes: IEA electronic annotation

Genes annotated directly (2):
- cdk-2 (Cyclin-dependent kinase 2;cyclin-dependent kinase): involved in, IEA
- cdk-1 (Cyclin-dependent kinase 1): involved in, IEA

Further genes annotated to more specific terms (58):
cyb-3 cdc-25.2 scc-2 cdc-14 polh-1 atz-1 apc-11 cul-2 tost-1 szy-20 nmad-1 prg-1 tofu-6 cye-1 etc-1 knl-3 gld-2 erh-2 csc-1 gfi-3 spdl-1 pals-37 knl-1 rbx-1 zwl-1
emb-27 cdc-25.4 rmh-1 zyg-1 smk-1 such-1 air-2 atx-2 npp-20 egl-44 mat-3 syp-2 oma-1 rmif-2 oma-2 zyg-11 dbl-1 gei-17 rod-1 elc-1 gld-3 spt-16 ndc-80 bir-1 syx-4
pid-3 cyd-1 cdc-25.3 egl-46 fem-3 cdk-4 cdc-25.1 cki-1
